melanosome membrane
Homo sapiens, Gene Ontology annotations

The lipid bilayer surrounding a melanosome.

Identifier: GO:0033162
Parent terms: is a pigment granule membrane; part of melanosome; part of chitosome
Aspect: cellular component
Evidence codes: EXP inferred from experiment; IBA biological aspect of ancestor; IDA direct assay; IEA electronic annotation; ISS sequence or structural similarity; TAS traceable author statement

Genes annotated directly (24):
- TYR (tyrosinase): located in, TAS; IEA
- TH (tyrosine hydroxylase): located in, IDA PMID:12631248
- GPNMB (glycoprotein nmb): located in, EXP PMID:12643545; EXP PMID:17081065; IEA
- RAB38 (RAB38, member RAS oncogene family): located in, IDA PMID:23084991; TAS; IEA
- MFSD12 (major facilitator superfamily domain containing 12): located in, EXP PMID:33208952; IEA
- MLANA (melan-A): located in, TAS
- TYRP1 (tyrosinase related protein 1): located in, TAS; ISS; IEA
- CTNS (cystinosin, lysosomal cystine transporter): located in, EXP PMID:22649030; IEA
- MREG (melanoregulin): located in, ISS; IEA
- OCA2 (OCA2 melanosomal transmembrane protein): is active in, IBA | located in, IDA PMID:19116314; EXP PMID:25513726; EXP PMID:7601462; IEA
- RAB32 (RAB32, member RAS oncogene family): located in, IDA PMID:23084991; TAS; IEA
- DCT (dopachrome tautomerase): located in, TAS; IEA
- PMEL (premelanosome protein): located in, IDA PMID:15096515; IDA PMID:23754390; TAS
- DTNBP1 (dystrobrevin binding protein 1): located in, IEA
- GPR143 (G protein-coupled receptor 143): is active in, IBA | located in, EXP PMID:10471510; EXP PMID:12643545; EXP PMID:16524428; IDA PMID:16621890; 2 more
- BACE2 (beta-secretase 2): located in, IDA PMID:23754390
- ATP7A (ATPase copper transporting alpha): located in, ISS; IEA
- CANX (calnexin): located in, EXP PMID:12643545; EXP PMID:17081065; IEA
- RAB7A (RAB7A, member RAS oncogene family): located in, EXP PMID:12643545; EXP PMID:17081065; IEA
- SLC45A2 (solute carrier family 45 member 2): is active in, IBA | located in, IDA PMID:32966160; IEA
- ABCB6 (ATP binding cassette subfamily B member 6 (LAN blood group)): located in, IDA PMID:29940187; IEA
- TPCN2 (two pore segment channel 2): located in, IDA PMID:27140606; IEA
- SLC1A4 (solute carrier family 1 member 4): located in, EXP PMID:17081065; IEA
- RAB27A (RAB27A, member RAS oncogene family): located in, TAS
